Organism: Macaca mulatta
Source: Gene Ontology annotations
Aspect: biological process
Evidence codes: IEA electronic annotation

Genes annotated directly (3):
- CAP2: involved in, IEA
- PCLO (piccolo presynaptic cytomatrix protein): involved in, IEA
- TLN2 (talin 2): involved in, IEA

GO term: presynaptic actin cytoskeleton organization
A process that is carried out at the cellular level which results in the assembly, arrangement of constituent parts, or disassembly of cytoskeletal structures comprising actin filaments and their associated proteins in the presynaptic actin cytoskeleton.
Identifier: GO:0099140
Parent terms: is a actin cytoskeleton organization; is a presynaptic cytoskeleton organization
